Glioma pathogenesis-related protein 1 (GLIPR1)
Therapeutic Target Database, clinical trial target

Gene: GLIPR1
Synonyms: RTVP1; Protein RTVP-1; GliPR 1; GLIPR
Class: Cysteine-rich secretory protein
Function: Similarity to both the pathogenesis-related protein (PR) superfamily and the cysteine-rich secretory protein (CRISP) family

Drugs by highest clinical status
Phase 1: AdRTVP-1 (modulator)
